Organism: Homo sapiens
Source: Enrichr library BioPlex 2017
Set type: proteins that physically interact with the named protein or belong to its complex
Resource: http://bioplex.hms.harvard.edu/

Genes (19):
CEP164, KANK2, GLI3, KRABD3, FOXG1, MLF1, OFD1, APPBP2, VSIG8, ARID5B, ZNF609, NUFIP2, USP54, RIPK1, HSPA8, ALMS1, HSPA2, ZNF195, HELZ

Gene list: THSD4
